motile cilium assembly
Rattus norvegicus, Gene Ontology annotations

The aggregation, arrangement and bonding together of a set of components to form a motile cilium.

Identifier: GO:0044458
Parent terms: is a cilium assembly
Child terms with annotated genes: sperm flagellum assembly (72)
Aspect: biological process
Evidence codes: IBA biological aspect of ancestor; IEA electronic annotation; ISO sequence orthology; ISS sequence or structural similarity

Genes annotated directly (13):
- Mcidas (multiciliate differentiation and DNA synthesis associated cell cycle protein): involved in, ISS; IBA; ISO
- Zmynd10 (zinc finger, MYND-type containing 10): acts upstream of or within, ISO | involved in, ISS; IBA; IEA; ISO
- Spata6 (spermatogenesis associated 6): involved in, ISS; IBA; ISO
- Enkd1 (enkurin domain containing 1): involved in, ISO
- Foxj1 (forkhead box J1): acts upstream of or within, ISO | involved in, ISO
- Ahi1 (Abelson helper integration site 1): involved in, IBA
- Dynll1 (dynein light chain LC8-type 1): acts upstream of or within, ISO | involved in, IBA
- Dnaaf3 (dynein, axonemal, assembly factor 3): involved in, ISS; IBA; ISO
- Dnaaf11 (dynein axonemal assembly factor 11): involved in, ISO
- Rsph9 (radial spoke head component 9): involved in, IBA
- Spag17 (sperm associated antigen 17): involved in, IEA; ISO
- Cfap221 (cilia and flagella associated protein 221): acts upstream of or within, ISO | involved in, IBA
- Dnaaf1 (dynein, axonemal, assembly factor 1): involved in, ISO

Genes annotated directly: acts upstream of or within, ISO (23):
- Akap4 (A-kinase anchoring protein 4)
- Atmin (ATM interactor)
- Cc2d2a (coiled-coil and C2 domain containing 2A)
- Ccdc39 (coiled-coil domain 39 molecular ruler complex subunit)
- Ccdc40 (coiled-coil domain 40 molecular ruler complex subunit)
- Cep128 (centrosomal protein 128)
- Cfap161 (cilia and flagella associated protein 161)
- Cfap43 (cilia and flagella associated protein 43)
- Cfap54 (cilia and flagella associated protein 54)
- Cpap (centrosome assembly and centriole elongation protein)
- Ift57 (intraflagellar transport 57)
- Intu (inturned planar cell polarity protein)
- Jhy (junctional cadherin complex regulator)
- Kif3a (kinesin family member 3a)
- Mir34b (microRNA 34b)
- Mir34c (microRNA 34c)
- Mir449a (microRNA 449a)
- Mir449c (microRNA 449c)
- Mks1 (MKS transition zone complex subunit 1)
- Noto (notochord homeobox)
- Spag6l (sperm associated antigen 6-like)
- Spef2 (sperm flagellar and cilia associated 2)
- Ulk4 (unc-51 like kinase 4)

Further genes annotated to more specific terms (67):
Armc12 Armc2 Bbof1 Bbs2 Bbs4 Cabcoco1 Ccdc146 Ccdc159 Ccdc181 Ccdc183 Ccdc188 Ccdc38 Cep131 Cep70 Cep78 Cfap119 Cfap157 Cfap20 Cfap206 Cfap44 Cfap47 Cfap53 Cfap57 Cfap58 Cfap61
Cfap65 Cfap69 Cfap70 Cfap97d1 Dnah1 Dnah12 Dnah3 Dnah7 Dnali1 Dnhd1 Drc1 Drc7 Drc9 Dzip1 Fsip2 Gk2 Ift81 Ift88 Iqcn Klc3 Lrrc46 Meig1 Misfa Mns1 Mycbpap
Neurl1 Nsun7 Pdcl2 Pfn4 Pla2g3 Poc1b Rsph6a Spag16 Tbc1d21 Tpgs1 Ttc12 Ttll1 Ttll5 Ube2b Vdac3 Yif1b Zmynd12
